proteosome-associated autoinflammatory syndrome 3
Saccharomyces cerevisiae S288C, Alliance of Genome Resources disease annotations

An autosomal recessive syndrome with onset in early infancy. Affected individuals present with nodular dermatitis, recurrent fever, myositis, panniculitis-induced lipodystrophy, lymphadenopathy, and dysregulation of the immune response, particularly associated with abnormal type I interferon-induced gene expression patterns. (OMIM)

Identifier: DOID:0060916
Synonyms: PRAAS3; proteosome-associated autoinflammatory syndrome 3, digenic; PSMB4-RELATED CONDITION
Parent terms: is a autosomal recessive disease; is a proteasome-associated autoinflammatory syndrome; is a digenic disease
Evidence codes: IEA electronic annotation

Associated genes (1):
- PRE4 (proteasome core particle subunit beta 7): implicated via orthology, IEA based on PSMB4 (Hsa)
